# NONHSAG026120

Organism: Homo sapiens
Source: miEAA, NPInter mature

microRNAs (11):
hsa-miR-151a-3p, hsa-miR-151b, hsa-miR-199a-5p, hsa-miR-199b-5p, hsa-miR-3064-3p, hsa-miR-326, hsa-miR-330-3p, hsa-miR-340-5p, hsa-miR-361-3p, hsa-miR-370-3p, hsa-miR-489-3p
